Regulator: TCERG1 (transcription elongation regulator 1)
Species: Homo sapiens
Database: RegNetwork

Targets (25):
- SF3B1 (splicing factor 3b subunit 1)
- BARD1 (BRCA1 associated RING domain 1)
- HTT (huntingtin)
- SF3B2 (splicing factor 3b subunit 2)
- DNAJB9 (DnaJ heat shock protein family (Hsp40) member B9)
- HSPA8 (heat shock protein family A (Hsp70) member 8)
- SETDB1 (SET domain bifurcated histone lysine methyltransferase 1)
- HSPA5 (heat shock protein family A (Hsp70) member 5)
- SF3A1 (splicing factor 3a subunit 1)
- HSPA1A (heat shock protein family A (Hsp70) member 1A)
- SF3A3 (splicing factor 3a subunit 3)
- TPM4 (tropomyosin 4)
- SF1 (splicing factor 1)
- HNRNPH1 (heterogeneous nuclear ribonucleoprotein H1)
- CHAF1A (chromatin assembly factor 1 subunit A)
- LUC7L (LUC7 like)
- CHD3 (chromodomain helicase DNA binding protein 3)
- SRSF1 (serine and arginine rich splicing factor 1)
- PIAS4 (protein inhibitor of activated STAT 4)
- U2AF2 (U2 small nuclear RNA auxiliary factor 2)
- SF3B4 (splicing factor 3b subunit 4)
- POLR2A (RNA polymerase II subunit A)
- HNRNPM (heterogeneous nuclear ribonucleoprotein M)
- NPM1 (nucleophosmin 1)
- PCBP1 (poly(rC) binding protein 1)
